microRNA set: GO0043086 negative regulation of catalytic activity
Species: Mus musculus
Database: miEAA, miRWalk GO mature

microRNAs (25):
- mmu-let-7b-5p
- mmu-miR-124-3p
- mmu-miR-136-5p
- mmu-miR-146a-5p
- mmu-miR-149-5p
- mmu-miR-155-5p
- mmu-miR-15a-5p
- mmu-miR-17-5p
- mmu-miR-181a-5p
- mmu-miR-19b-3p
- mmu-miR-223-3p
- mmu-miR-24-3p
- mmu-miR-26a-5p
- mmu-miR-297a-5p
- mmu-miR-301b-3p
- mmu-miR-30e-5p
- mmu-miR-324-3p
- mmu-miR-340-5p
- mmu-miR-34a-5p
- mmu-miR-34b-5p
- mmu-miR-362-5p
- mmu-miR-425-5p
- mmu-miR-758-3p
- mmu-miR-7b-5p
- mmu-miR-9-5p
